Compound: GNE 5729
Species: Homo sapiens
Database: Probes & Drugs

Targets (5):
- GRIN2C (glutamate ionotropic receptor NMDA type subunit 2C): biochemical pActivity 5.33
- GRIN2A (glutamate ionotropic receptor NMDA type subunit 2A): biochemical pActivity 7.43; cellular pActivity 7.43
- GRIN1 (glutamate ionotropic receptor NMDA type subunit 1): biochemical pActivity 5.33
- GRIN2D (glutamate ionotropic receptor NMDA type subunit 2D): biochemical pActivity 5.02
- GRIA2 (glutamate ionotropic receptor AMPA type subunit 2): biochemical pActivity 4.33
